positive regulation of DNA biosynthetic process (GO:2000573)
Caenorhabditis elegans, WormEnrichr library GO Biological Process AutoRIF Predicted zscore

Set type: genes predicted for the term from their co-expression with genes already linked to it

Genes (200):
shn-1, marc-4, F10G8.8, grdn-1, clc-6, hlh-30, dpy-27, ddr-2, eva-1, hlb-1, K10C3.4, ceh-20, nsy-4, T14B1.1, ttbk-7, rhgf-2, tsp-17, ebax-1, T01D3.3, lgl-1, spc-1, zfh-2, tbx-2, toca-1, unc-70,
Y43F8C.3, dys-1, C14A11.2, nhr-46, C05A9.2, dip-2, dct-1, scd-1, dlg-1, let-526, ttyh-1, ddr-1, F20C5.6, bed-2, ttx-1, kal-1, gpb-1, ptp-1, lin-59, nab-1, unc-83, osg-1, egl-30, nsy-1, eri-12,
T28D6.4, lit-1, gid-2, F54E4.3, syd-1, ptp-3, F53B3.5, set-19, F14B4.1, ncx-3, fmil-1, jac-1, ceh-48, egl-44, W03G11.4, dep-1, sup-12, smp-1, jmjd-3.1, W06H8.6, nhl-3, asd-2, toe-4, klc-2, ctn-1,
ncam-1, rig-1, myrf-2, Y64G10A.7, madd-2, dsh-1, agr-1, F47G4.4, F57G12.1, nhr-44, cst-1, lron-11, sem-4, lin-17, flcn-1, cey-1, R03H10.2, dpy-21, ptr-5, nhr-25, M02E1.1, somi-1, F33G12.6, B0198.3, unc-73,
elt-3, magi-1, ftt-2, ajm-1, pat-9, lin-66, fln-2, unc-44, F46H5.4, unc-115, chd-7, bug-1, rgs-1, aex-3, cdh-9, zfp-1, pes-4, let-19, ags-3, dgn-1, sup-37, bam-2, atf-6, ceh-6, magu-2,
unc-5, F07C6.4, faxc-1, syd-9, gldi-4, afd-1, F57A8.1, lrch-1, eat-16, C11E4.6, rsf-1, pmk-3, frm-7, ZK287.1, Y97E10AR.1, C17H11.6, nhr-1, apl-1, pptr-1, F38B6.6, C02B10.3, pha-4, C29H12.6, R04E5.8, daf-3,
C35E7.4, din-1, pac-1, gei-4, mab-20, ldb-1, cwn-2, K09F5.6, F26F12.3, attf-4, F52G3.1, Y67D8C.9, goa-1, tag-278, ZC443.3, C16H3.3, mig-10, sax-3, alg-1, syg-2, hpk-1, jph-1, T19C3.4, spv-1, sdn-1,
gogo-1, vab-3, miz-1, pros-1, tlp-1, cbp-1, unc-6, frm-2, nlr-1, C05E11.3, atgp-1, zag-1, syd-2, rho-1, chts-1, alr-1, daf-19, mig-15, sma-9, mig-38, mec-8, plx-2, efn-2, vab-15, F11D5.1
